Disease: geroderma osteodysplasticum
Species: Homo sapiens
Database: GenCC gene-disease validity submissions
Identifier: MONDO:0009271

Genes (2):
- GORAB (golgin, RAB6 interacting): moderate (autosomal recessive, Ambry Genetics); definitive (autosomal recessive, ClinGen) PMID:18997784 PMID:19681135; strong (autosomal recessive, Genomics England PanelApp); strong (autosomal recessive, Labcorp Genetics (formerly Invitae)) PMID:18997784 PMID:19681135; 3 more
- PYCR1 (pyrroline-5-carboxylate reductase 1): supportive (autosomal recessive, Orphanet) PMID:21204221 PMID:24035636
